acrosome reaction
Gallus gallus, Gene Ontology annotations

The discharge, by sperm, of a single, anterior secretory granule following the sperm's attachment to the zona pellucida of the oocyte. The process begins with the fusion of the outer acrosomal membrane with the sperm plasma membrane and ends with the exocytosis of the acrosomal contents into the zona pellucida.

Identifier: GO:0007340
Parent terms: is a reproductive process; part of single fertilization
Child terms with annotated genes: acrosomal vesicle exocytosis (3)
Aspect: biological process
Evidence codes: IBA biological aspect of ancestor; IEA electronic annotation

Genes annotated directly (6):
- ABHD2 (abhydrolase domain containing 2): involved in, IEA
- ACRL (acrosin-like): involved in, IBA
- ADCY3 (adenylate cyclase 3): involved in, IEA
- IFTAP (intraflagellar transport associated protein): involved in, IBA
- SYT8 (synaptotagmin 8): involved in, IEA
- TRIM36 (tripartite motif containing 36): involved in, IBA

Further genes annotated to more specific terms (3):
- RAB3A (RAB3A, member RAS oncogene family)
- RIMS1 (regulating synaptic membrane exocytosis 1)
- SYT6 (synaptotagmin 6)
